# acute kidney failure

Organism: Homo sapiens
Source: Rat Genome Database disease ontology annotations
Evidence codes: EXP inferred from experiment; IAGP association of genotype and phenotype; IDA direct assay; IEP expression pattern; IMP mutant phenotype; ISO sequence orthology

Abrupt reduction in kidney function. Acute kidney injury encompasses the entire spectrum of the syndrome including acute kidney failure; ACUTE KIDNEY TUBULAR NECROSIS; and other less severe conditions.

Genes annotated directly (226):
- GSTM2: EXP from CTD PMID:20623750
- CD46: IAGP from ClinVar; IAGP from ClinVar PMID:25741868
- CST3: EXP from CTD PMID:22005293
- MIR99A: EXP from CTD PMID:30682439
- DLL4 (delta like canonical Notch ligand 4): ameliorates, ISO PMID:19828677
- HMOX1: EXP from CTD PMID:21048024 | treatment, ISO PMID:23807243
- EPHX2: EXP from CTD PMID:26165641
- CXCL1: ISO PMID:21677145
- GPNMB: EXP from CTD PMID:23052191
- TNFRSF12A: EXP from CTD PMID:23052191
- PARP1: ISO PMID:21884784
- MIR335: EXP from CTD PMID:36052886
- MIR26A1: EXP from CTD PMID:30682439
- GAS6: EXP from CTD PMID:19564549
- PLAT: IEP PMID:9767551
- CDKN1B: ISO PMID:16557226
- MIR151A: ISO from CTD PMID:30682439
- IFNA2: EXP from CTD PMID:12810204
- IGF1R: ISO PMID:9767523
- TNFRSF1B: IEP PMID:12500222; IEP PMID:18074478; ISO PMID:12865254
- HES1: ISO PMID:24325066; ISO PMID:24397211
- CFI: IAGP from ClinVar
- CYP27B1 (cytochrome P450 family 27 subfamily B member 1): ISO PMID:6223803
- CSF1R: ISO PMID:23143303
- KNG1: EXP from CTD PMID:3015452
- FIS1: ISO PMID:26480480
- PPARGC1A: ISO PMID:21881206
- ATP5F1B: EXP from CTD PMID:25666834
- CCL5: ISO PMID:19508392
- AFM: EXP from CTD PMID:28885000
- CRP: IDA PMID:22694718; ISO PMID:22551254
- LCN2: EXP from CTD PMID:20623750; IEP PMID:23336369; IEP PMID:28411423; 1 more
- THBD: IMP PMID:17804460 | treatment, ISO PMID:19176699
- UGT1A9: EXP from CTD PMID:20623750
- SERPINC1: IEP PMID:26108065
- EGFR: EXP from CTD PMID:14638913; ISO PMID:11340354
- FAS: IEP PMID:21374789
- ARG2: ISO PMID:12371970
- CCT7: EXP from CTD PMID:31825490
- CAPN1: treatment, ISO PMID:24158126
- LGALS3 (galectin 3): ISO PMID:10980121
- CYP2E1: treatment, ISO PMID:24412858; ISO PMID:24717297
- SLC22A12: EXP from CTD PMID:14655203
- GSR: ISO PMID:1870354; ISO PMID:22286819
- WNT4: ISO PMID:12707392
- MIR143: EXP from CTD PMID:30682439
- HDAC5: ISO PMID:21416250 | treatment, ISO PMID:22933299
- MYC: susceptibility, ISO PMID:23228991
- ALAD: ISO PMID:19484701
- PTGER4: treatment, ISO PMID:16871242
- PKD2: ISO PMID:12089381
- PTGS2: ISO PMID:21893983
- IFI35: EXP from CTD PMID:40654249
- NPPB: IEP PMID:23192919; IEP PMID:23415693; IEP PMID:23837838; 1 more
- MIR122: EXP from CTD PMID:30682439
- AHSG: EXP from CTD PMID:28885000
- ARG1: ISO PMID:12371970
- MIR423: disease progression, IEP PMID:32984995
- SLC22A2: ISO PMID:18612803 | susceptibility, IAGP PMID:19625999 | treatment, ISO PMID:22414646
- IL1RN: IDA PMID:16259926; IDA PMID:16763508; ISO PMID:14610321
- ADRB2: IMP PMID:14747378; ISO PMID:14747378; ISO PMID:19020966 | treatment, IMP PMID:19887504
- TFF3: EXP from CTD PMID:23052191
- GPT: treatment, ISO PMID:22209169
- A2M: EXP from CTD PMID:23052191
- HSPA1A: EXP from CTD PMID:12690470
- HBG2: EXP from CTD PMID:562503
- AMN: EXP from CTD PMID:20514524
- MTOR (mechanistic target of rapamycin kinase): ISO PMID:23022334
- EGF: IEP PMID:20482449; ISO PMID:11340354
- AR: ISO PMID:24503548
- ECE1: ISO PMID:10073607; ISO PMID:11043448
- CYP1A2: treatment, ISO PMID:18495746; ISO PMID:23981375
- IL20: EXP from CTD PMID:18496552
- G6PD: EXP from CTD PMID:4794122
- BCL2L1: ISO PMID:20037173
- NOS1 (nitric oxide synthase 1): ISO PMID:14531809
- INS: EXP from CTD PMID:12243603
- HGF: exacerbates, ISO PMID:18824844
- C3 (complement C3): EXP from CTD PMID:28885000
- EPO (erythropoietin): EXP from CTD PMID:21847101 | treatment, IDA PMID:22209169; IDA PMID:22235348
- ALOX5: ISO PMID:19194548
- HP: EXP from CTD PMID:28885000; ISO PMID:19270397
- GATM: ISO PMID:2752493
- NES (nestin): ISO PMID:24503548
- MIR152 (microRNA 152): EXP from CTD PMID:32583487
- FGA: ISO PMID:15805072
- NPPA (natriuretic peptide A): EXP from CTD PMID:1825077; ISO PMID:22209992
- TF (transferrin): EXP from CTD PMID:28885000
- MIR30A: EXP from CTD PMID:30682439
- NOS3: EXP from CTD PMID:9788586; ISO PMID:28947737
- TNF: EXP from CTD PMID:16595132 | susceptibility, ISO PMID:21150875
- GPX3: IEP PMID:36583727
- COL4A4: IAGP from ClinVar PMID:25741868
- HAVCR1: EXP from CTD PMID:20118187; IEP PMID:23319831; ISO PMID:23019274; 1 more
- IL1A: ISO PMID:21716595
- EPAS1: treatment, ISO PMID:16762988
- SLC22A1: treatment, ISO PMID:22414646
- CYP2C9: EXP from CTD PMID:19814645
- MTHFR: EXP from CTD PMID:17387702
- MET: ISO PMID:17940345
- CCL3: IEP PMID:20482449
- PTAFR: treatment, ISO PMID:2538527
- AMBP: EXP from CTD PMID:28885000; IMP PMID:8963945
- CYP2D6: EXP from CTD PMID:19814645
- OCLN: EXP from CTD PMID:19766176
- MIR140: EXP from CTD PMID:30682439
- HBEGF: EXP from CTD PMID:7635938; ISO PMID:11340354
- ACE (angiotensin I converting enzyme): treatment, ISO PMID:24502693
- IL10: EXP from CTD PMID:18460982
- MIR148A: EXP from CTD PMID:30682439
- HDAC3: ISO PMID:21416250
- MPO: EXP from CTD PMID:20623750; IAGP PMID:22739978; ISO PMID:19793022
- TLR9: ISO PMID:23548820
- SLC34A1: disease progression, ISO PMID:19729856
- CLU: EXP from CTD PMID:20118187; ISO PMID:22581811
- CCL11: ISO PMID:22778179
- CD44: EXP from CTD PMID:23052191
- IGFBP1: EXP from CTD PMID:7540432
- AZGP1: disease progression, IEP PMID:23849457
- NFE2L2: EXP from CTD PMID:24958931 | treatment, ISO PMID:24291173
- YARS1: IAGP from ClinVar PMID:27633801
- BCL2 (BCL2 apoptosis regulator): ISO PMID:20037173
- SIRT1: EXP from CTD PMID:21416250 | severity, ISO PMID:21416250
- GC: EXP from CTD PMID:28885000
- VEGFA: EXP from CTD PMID:20943766
- MIR146B (microRNA 146b): EXP from CTD PMID:30682439
- GOT2: ISO PMID:23924727
- PLG: EXP from CTD PMID:28885000
- WT1: IAGP from ClinVar PMID:28492532
- GATA6: IAGP from ClinVar PMID:25741868
- SLC11A1: EXP from CTD PMID:20623750
- MIR25: EXP from CTD PMID:30682439
- UGT1A1: EXP from CTD PMID:3864191
- MIR30D: EXP from CTD PMID:30682439
- MIR23A: EXP from CTD PMID:30682439
- CP: EXP from CTD PMID:28885000
- TSC1: IAGP from ClinVar PMID:25741868
- SERPINA1: EXP from CTD PMID:28885000
- ZNF644: EXP from CTD PMID:36052886
- REN: exacerbates, IEP PMID:30407370
- TBX1: ISO PMID:24817956
- GSTA1: EXP from CTD PMID:28885000
- FAT1: IAGP from ClinVar PMID:25741868
- NDUFB8 (NADH:ubiquinone oxidoreductase subunit B8): ISO PMID:22160772
- B2M: EXP from CTD PMID:22005293; ISO PMID:19536607
- KLK1: EXP from CTD PMID:18227104
- GSTP1: EXP from CTD PMID:20623750; IEP PMID:20798258
- HSPA8: ISO PMID:14966137
- PPARG: EXP from CTD PMID:20623750 | treatment, ISO PMID:17494862
- ALB: EXP from CTD PMID:2048579
- FSTL1: EXP from CTD PMID:20861081
- CASP1: ISO PMID:16557226
- ICAM1: treatment, ISO PMID:22659586
- EGLN1 (egl-9 family hypoxia inducible factor 1): ISO PMID:19349364
- CSF1: ISO PMID:23143303
- IL6: EXP from CTD PMID:21570986; IEP PMID:18074478
- ORM1: EXP from CTD PMID:28885000
- UOX: EXP from CTD PMID:16313266
- XDH: treatment, ISO PMID:18539378; ISO PMID:19628223; ISO PMID:22571266
- PROC: treatment, IDA PMID:19092124
- CYP2C19: EXP from CTD PMID:19814645
- TNFRSF1A (TNF receptor superfamily member 1A): IEP PMID:12500222; IEP PMID:18074478; ISO PMID:12023385 | susceptibility, ISO PMID:21150875
- TTR: EXP from CTD PMID:28885000
- PROCR: treatment, ISO PMID:23807243
- CFTR: IAGP from ClinVar PMID:12955726; IAGP from ClinVar PMID:16199547
- TP53: EXP from CTD PMID:20603111
- GPX4: treatment, ISO PMID:29548851
- SPP1: EXP from CTD PMID:11274264; ISO PMID:22863853
- LRG1: EXP from CTD PMID:34677723
- MUC20: ISO PMID:14565953
- IGHG4: ISO from CTD PMID:28885000
- MIR192 (microRNA 192): EXP from CTD PMID:30682439
- HIPK1: EXP from CTD PMID:36052886
- TLR4: EXP from CTD PMID:29286200; ISO PMID:16638912; ISO PMID:22655058 | treatment, ISO PMID:22266601
- GFER: EXP from CTD PMID:20030531; ISO PMID:20030531 | treatment, ISO PMID:20030531
- IL1B: ISO PMID:21677145; ISO PMID:22286667; ISO PMID:22659586; 1 more
- MT-ATP6: IAGP from ClinVar PMID:25741868
- BAX: EXP from CTD PMID:20623750 | treatment, ISO PMID:20037173
- HDAC2: treatment, ISO PMID:22933299
- TGFA: ISO PMID:11340354
- GHRL: ISO PMID:19625378
- JAK2: treatment, ISO PMID:31250048
- IGF1 (insulin like growth factor 1): EXP from CTD PMID:7540432
- BDKRB2: EXP from CTD PMID:24975837
- DDIT3: ISO PMID:15476864
- HMGCR: ISO PMID:16557230
- UTS2R: ISO PMID:15146030
- BAD: treatment, ISO PMID:20037173
- SLC22A24: EXP from CTD PMID:23649842
- TGFBR1: EXP from CTD PMID:34677723
- CDAN1: IAGP from ClinVar PMID:25741868
- HEXB: EXP from CTD PMID:22005293
- RB1: ISO PMID:19428114
- RAPGEF3: EXP from CTD PMID:21745194
- POMC: EXP from CTD PMID:17216604
- TGFB1: EXP from CTD PMID:10469268
- ANXA1: treatment, ISO PMID:22101490
- HPX: EXP from CTD PMID:28885000
- MFN1 (mitofusin 1): ISO PMID:26480480
- MB: IEP PMID:23497406; ISO PMID:37175528; ISO PMID:9822635 | treatment, ISO PMID:20133658
- EGLN3: ISO PMID:19349364
- AVP: EXP from CTD PMID:2139164
- SCGB1A1 (secretoglobin family 1A member 1): ISO PMID:18824919
- DGKE: IAGP from ClinVar PMID:23274426
- MCOLN1: EXP from CTD PMID:38097005
- HIF1A (hypoxia inducible factor 1 subunit alpha): ISO PMID:15673301; ISO PMID:18593636 | treatment, ISO PMID:16762988
- TLR2: EXP from CTD PMID:29286200; ISO PMID:22655058
- AGER: IDA PMID:21811803
- CYP1A1: treatment, ISO PMID:18495746; ISO PMID:19890363
- MIR10A: EXP from CTD PMID:30682439
- MIR486-1 (microRNA 486-1): ISO from CTD PMID:30682439
- LRP2: EXP from CTD PMID:29286200
- GSK3B: EXP from CTD PMID:22785175
- AVPR1A: ISO PMID:17347933
- MIR494: IEP PMID:23160513
- CCR5: EXP from CTD PMID:26055553
- NQO1: EXP from CTD PMID:26723870 | treatment, ISO PMID:28230744
- SOD1: EXP from CTD PMID:28885000
- NFKB1: EXP from CTD PMID:29286200
- MIR215: EXP from CTD PMID:30682439
- CYP1B1: EXP from CTD PMID:35678542
- MIRLET7I: EXP from CTD PMID:30682439
- NOS2: EXP from CTD PMID:9810145
- EDN1: EXP from CTD PMID:9788586; ISO PMID:19967049
- IL18: ISO PMID:11342578
- FN1: ISO PMID:11768240; ISO PMID:12884040

Further genes annotated to more specific terms (119):
PPARA, AK4, HAS1, GLO1, ALDH2, FCGR1A, DDR1, PAX2, ADM, CALCA, NOX1, VCAM1, KCNJ11, HYAL2, CCL2, GSTM1, APOA1, CCN1, SELL, NOG, CIITA, PLAU, PRNP, HYAL1, ADAM2,
CYP19A1, BDKRB1, HSPA5, MIR320A, SIX2, KL, DHFR, BECN1, FOS, MUC1, MC1R, VWF, EZH2, MIR30E, FGB, AKR1A1, ATM, ACVR2B, PDGFRB, MAP1LC3A, PDGFB, HSF1, CCN2, COL3A1, IFNG,
KMT2A, ADAMTS1, FGG, SERPINE1, CS, RNLS, SOD2, PEG10, CFB, CITED1, BMP7, MAPK8, ITGB2, BNIP3, FABP1, PTGIS, CXCR2, TFPI, FGFR2, ELANE, SRC, CTLA4, STAT6, ADAM17, CASP3,
DAXX, EP300, H2AX, CD14, COL1A1, APAF1, HSP90B1, F3, LEP, C5, ENG, CASP7, SUZ12, CFH, ACO1, MMP7, INHBB, ACE2, NR4A1, CASP12, SHH, IKBKB, MIR188, PDGFA, DRD3,
HAS2, ZNF667, ADIPOQ, ANXA5, MAP3K5, MMP3, FASLG, ACTA1, MIR146A, EED, BMI1, PDGFRA, GSTT1, TEK, OGG1, CXCL2, HSP90AA1, IL12B, CD40

Identifier: DOID:3021
Synonyms: acute kidney failures; Acute Kidney Injuries; Acute Kidney Injury; Acute Kidney Insufficiencies; Acute Kidney Insufficiency; Acute Renal Failure
Parent terms: is a kidney failure
Child terms with annotated genes: hepatorenal syndrome (5); acute kidney tubular necrosis (12); Contrast-Induced Nephropathy (16); Kidney Reperfusion Injury (167)
